FST (Homo sapiens): relations recorded in MSigDB transcription factor motif sets

FST has its expression controlled by AR; CEBPA; CEBPB; DDIT3; ESR1; FOXD3; FOXF2; FOXL1; FOXO1; FOXO4; FOXQ1; GATA4; GATA6; GTF3A; HNF1A; JUN; LEF1; MEF2A; MTF1; MYB; NFIL3; PRRX2; RUNX2; SOX5; SOX9.
FST has its expression controlled by SPZ1; SRF; SRY; STAT5A; STAT5B; STAT6; TCF3; TCF4; VSX1; ZEB1.